neurodevelopmental disorder with poor growth, spastic tetraplegia, and hearing loss
Danio rerio, Alliance of Genome Resources disease annotations

An autosomal recessive intellectual developmental disorder that is characterized by poor growth, spastic tetraplegia, and hearing loss and that has material basis in homozygous mutation in the PSMC1 gene on chromosome 14q32.

Identifier: DOID:0081324
Synonyms: Birk-Aharoni syndrome; BKAH; NEDGTH
Parent terms: is a autosomal recessive intellectual developmental disorder; is a quadriplegia; is a Hearing Loss; is a Growth Disorders
Evidence codes: IEA electronic annotation

Associated genes (2):
- psmc1a (proteasome 26S subunit, ATPase 1a): implicated via orthology, IEA based on PSMC1 (Hsa), Rpt2 (Dme)
- psmc1b (proteasome 26S subunit, ATPase 1b): implicated via orthology, IEA based on PSMC1 (Hsa), Rpt2 (Dme)
